Structure: presumptive embryonic/larval central nervous system (part 1 of 2)
Species: Drosophila melanogaster
Database: Alliance of Genome Resources curated wild-type expression
Description: The sum of all the structures in the embryo that will develop into the embryonic/larval central nervous system.
Identifier: FBbt:00001056
Parent terms: is a presumptive embryonic/larval system; part of presumptive embryonic/larval nervous system
Child terms with annotated genes: embryonic brain (1322); embryonic stomatogastric nervous system (74); embryonic ventral nerve cord (147); embryonic gnathal neuromere (2)
Further genes annotated only to more specific terms: 1213

Genes expressed here (346):
- Cnx14D: (embryonic stage, RNA in situ) PMID:8849894
- dac: (embryonic stage, immunohistochemistry) PMID:7821215
- fend: (embryonic stage 15, RNA in situ) PMID:11984842; (embryonic stage 14, RNA in situ) PMID:11984842
- bs: (embryonic stage 16, RNA in situ) PMID:7600954; (embryonic stage 15, immunohistochemistry) PMID:7600954; 6 more
- Septin4: (embryonic stage 12, RNA in situ) PMID:18028112; (embryonic stage 13, RNA in situ) PMID:18028112; 1 more
- zfh2: (embryonic stage 14, immunohistochemistry) PMID:1680377; (embryonic stage, immunohistochemistry) PMID:1426635; 5 more
- klg: (embryonic stage 12, RNA in situ) PMID:9043060; (embryonic stage 14, RNA in situ) PMID:9043060; 5 more
- l(3)E7-3-58 (lethal (3) E7-3-58): (embryonic stage 16, in situ reporter) PMID:28305845; (embryonic stage 13, in situ reporter) PMID:28305845; 3 more
- Nrk: (embryonic stage 16, northern) PMID:9115253; (embryonic stage 12, northern) PMID:9115253; 8 more
- mars: (embryonic stage 14, RNA in situ) PMID:15261830; (embryonic stage 16, RNA in situ) PMID:15261830; 3 more
- spg (sponge): (embryonic stage 11, RNA in situ) PMID:21283588
- nmo: (embryonic stage 16, RNA in situ) PMID:11231065; (embryonic stage 12, RNA in situ) PMID:11231065; 6 more
- Nacalpha: (embryonic stage, in situ reporter)
- B-H2: (embryonic stage, immunohistochemistry) PMID:1350558; (embryonic stage, RNA in situ) PMID:1350558
- twi: (embryonic stage 15, in situ reporter) PMID:26053861; (embryonic stage 13, in situ reporter) PMID:26053861; 3 more
- Dredd: (embryonic stage 16, RNA in situ) PMID:9740659
- Nsf2: (embryonic stage 15, RNA in situ) PMID:7624376; (embryonic stage 14, RNA in situ) PMID:7624376; 2 more
- CycE: (embryonic stage 13, RNA in situ) PMID:8187637; (dorsal closure stage, RNA in situ) PMID:8187637; 9 more
- Delta: (embryonic stage, in situ reporter) PMID:9409832; (embryonic stage, RNA in situ) PMID:16453806
- Tre1 (Trapped in endoderm 1): (embryonic stage 13, RNA in situ) PMID:14691551
- Dfd: (embryonic stage 16, RNA in situ) PMID:2450726; (embryonic stage 17, RNA in situ) PMID:2450726; 6 more
- Gsc: (embryonic stage 13, in situ reporter) PMID:26053861; (embryonic stage 17, in situ reporter) PMID:26053861; 6 more
- fkh: (embryonic stage 13, immunohistochemistry) PMID:2566386; (embryonic stage 16, immunohistochemistry) PMID:2566386; 13 more
- CASK (CASK): (embryonic stage 13, northern) PMID:8617233; (embryonic stage 10, northern) PMID:8617233; 9 more
- Cbp53E: (embryonic stage 16, RNA in situ) PMID:8478695; (embryonic stage 17, immunohistochemistry) PMID:8478695; 4 more
- Set: (embryonic stage 12, RNA in situ) PMID:20800572
- Antp: (embryonic stage 15, RNA in situ) PMID:1976090; (embryonic stage 11, RNA in situ) PMID:1976090; 12 more
- elav: (embryonic stage 12, RNA in situ) PMID:3127258; (embryonic stage 11, RNA in situ) PMID:3127258; 2 more
- Adat1: (embryonic stage 16, RNA in situ) PMID:10629039; (embryonic stage 15, RNA in situ) PMID:10629039; 3 more
- Pdp1 (PAR-domain protein 1): (embryonic stage 13, RNA in situ) PMID:10926776; (embryonic stage 14, RNA in situ) PMID:10926776
- alpha-Cat: (embryonic stage 16, immunohistochemistry) PMID:8501118
- ttk: (embryonic stage, in situ reporter) PMID:9409832
- form3: (embryonic stage 16, RNA in situ) PMID:15385168
- alphaSnap (alpha Soluble NSF attachment protein): (embryonic stage, RNA in situ) PMID:8202553
- Imp: (embryonic stage 13, RNA in situ) PMID:10940634; (embryonic stage 15, RNA in situ) PMID:10940634; 7 more
- Gbeta13F: (embryonic stage, RNA in situ) PMID:1910788
- cas: (embryonic stage, transcript expression) PMID:1339340
- Cadps: (dorsal closure stage, RNA in situ) PMID:11516399; (embryonic stage 14, RNA in situ) PMID:11516399; 6 more
- Max: (embryonic stage, northern) PMID:8929412
- tsh: (embryonic stage, transcript expression) PMID:1846092; (embryonic stage, in situ reporter)
- sli: (embryonic stage 13, immunohistochemistry) PMID:3144436; (embryonic stage 13, RNA in situ) PMID:3144436; 1 more
- HDAC3: (embryonic stage, RNA in situ) PMID:18454196
- CaMKII: (embryonic stage 13, RNA in situ) PMID:8380587; (embryonic stage 14, RNA in situ) PMID:8380587; 2 more
- Scm: (embryonic stage 15, RNA in situ) PMID:8625848; (embryonic stage 16, RNA in situ) PMID:8625848; 1 more
- SrpRalpha: (embryonic stage 14, immunohistochemistry) PMID:8360279; (embryonic stage 16, immunohistochemistry) PMID:8360279; 3 more
- yemG9.5: (embryonic stage 14, RNA in situ) PMID:1699639; (embryonic stage 15, RNA in situ) PMID:1699639; 6 more
- Hand (hand): (embryonic stage 12, RNA in situ) PMID:12424518
- N: (embryonic stage 17, transcript expression) PMID:3123218
- tmod: (embryonic stage 9, RNA in situ) PMID:9550717; (embryonic stage 16, RNA in situ) PMID:9550717; 9 more
- futsch: (embryonic stage 14, immunohistochemistry) PMID:11854423
- spen: (embryonic stage 12, immunohistochemistry) PMID:10556062; (late extended germ band stage, immunohistochemistry) PMID:10556062; 5 more
- Orct: (embryonic stage, in situ reporter)
- robo1: (embryonic stage 16, protein expression) PMID:15043815
- Mad: (embryonic stage 15, immunohistochemistry) PMID:12672013
- shot: (embryonic stage 15, RNA in situ) PMID:10648715; (embryonic stage 13, RNA in situ) PMID:10648715; 3 more
- Frq1 (Frequenin 1): (embryonic stage, RNA in situ) PMID:8101711
- l(2)01482: (extended germ band stage, in situ reporter); (embryonic stage 9, in situ reporter); 12 more
- tws: (embryonic stage 17, RNA in situ) PMID:8382567
- stj (straightjacket): (embryonic stage 14, RNA in situ) PMID:18391075; (embryonic stage 11, RNA in situ) PMID:18391075; 3 more
- Slbp: (embryonic stage 11, RT-PCR) PMID:11157774; (embryonic stage 17, RT-PCR) PMID:11157774; 6 more
- slgA: (embryonic stage, RNA in situ) PMID:8096642
- Fas2: (embryonic stage 15, in situ reporter) PMID:2509189
- bnb: (embryonic stage, transcript expression) PMID:2693037
- Sdc (Syndecan): (embryonic stage 16, protein expression) PMID:15043815
- rost: (embryonic stage 13, northern) PMID:9230076; (embryonic stage 14, northern) PMID:9230076; 3 more
- Pits: (embryonic stage 12, immunohistochemistry) PMID:27622813; (embryonic stage 11, immunohistochemistry) PMID:27622813; 3 more
- Vha68-2: (embryonic stage, in situ reporter)
- sn: (embryonic stage 14, in situ reporter) PMID:19592575; (embryonic stage 13, in situ reporter) PMID:19592575; 2 more
- Wnt4 (Wnt oncogene analog 4): (embryonic stage, RNA in situ) PMID:7867502
- salm (spalt major): (embryonic stage 15, immunohistochemistry) PMID:7905822; (embryonic stage 16, immunohistochemistry) PMID:7905822; 2 more
- l(3)B9-3-53: (embryonic stage 17, in situ reporter) PMID:28305845; (embryonic stage 16, in situ reporter) PMID:28305845; 3 more
- Sps2: (embryonic stage 13, RNA in situ) PMID:11258485; (embryonic stage 11, RNA in situ) PMID:11258485; 3 more
- AP-2mu: (embryonic stage 16, RNA in situ) PMID:10375633; (embryonic stage 13, RNA in situ) PMID:10375633; 3 more
- kirre: (embryonic stage 17, RNA in situ) PMID:10943839; (embryonic stage 16, RNA in situ) PMID:10943839; 1 more
- ac: (embryonic stage, transcript expression) PMID:16453781
- fzy: (embryonic stage 11, immunohistochemistry) PMID:7730407
- DAAM (Dishevelled Associated Activator of Morphogenesis): (embryonic stage 12, RNA in situ) PMID:19052223; (embryonic stage 13, immunohistochemistry) PMID:19052223; 4 more
- ci: (embryonic stage, transcript expression) PMID:2384212
- croc (crocodile): (embryonic stage, transcript expression) PMID:1356269
- Sps1: (embryonic stage 17, RNA in situ) PMID:9398525; (embryonic stage 13, RNA in situ) PMID:9398525; 3 more
- lola: (embryonic stage 13, RNA in situ) PMID:12897787
- stmA: (embryonic stage, RNA in situ) PMID:9883579
- ase (asense): (embryonic stage, RNA in situ) PMID:2510998
- Actbeta: (embryonic stage 13, RNA in situ) PMID:18820452; (embryonic stage 14, RNA in situ) PMID:18820452; 1 more
- Hr39: (embryonic stage 16, RNA in situ) PMID:8479913; (embryonic stage, northern) PMID:8382937
- E2f1 (E2F transcription factor 1): (embryonic stage 12, RNA in situ) PMID:8537434; (embryonic stage, RNA in situ) PMID:7601349; 1 more
- da: (embryonic stage, immunohistochemistry) PMID:7600969
- Rnp4F: (embryonic stage 13, RNA in situ) PMID:8983176
- sktl: (embryonic stage 11, RNA in situ) PMID:9832529; (embryonic stage 13, RNA in situ) PMID:9832529; 2 more
- Ptp52F: (embryonic stage 17, immunohistochemistry) PMID:11684671; (embryonic stage 16, immunohistochemistry) PMID:11684671; 3 more
- nub: (embryonic stage 12, RNA in situ) PMID:1685891; (embryonic stage 13, RNA in situ) PMID:1685891
- Map85: (embryonic stage 15, immunohistochemistry) PMID:11578875; (embryonic stage 17, immunohistochemistry) PMID:11578875; 1 more
- Nup154: (dorsal closure stage, northern) PMID:10511559; (embryonic stage 11, northern) PMID:10511559; 6 more
- kis: (embryonic stage, in situ reporter)
- Mcm3: (embryonic stage 11, RNA in situ) PMID:10023044; (embryonic stage 12, RNA in situ) PMID:10023044
- krz: (embryonic stage 16, northern) PMID:10880488
- exd: (embryonic stage 15, immunohistochemistry) PMID:11156989; (embryonic stage 16, immunohistochemistry) PMID:11156989; 1 more
- l(3)A6-3-56: (embryonic stage 15, in situ reporter)
- side-III: (embryonic stage, RNA in situ) PMID:28829740
- dom: (embryonic stage 17, immunohistochemistry) PMID:11262242; (embryonic stage 11, immunohistochemistry) PMID:11262242; 6 more
- Wee1: (embryonic stage 16, RNA in situ) PMID:8573790; (embryonic stage 14, RNA in situ) PMID:8573790; 2 more
- drd: (embryonic stage 15, in situ RT-PCR) PMID:12914675; (embryonic stage 16, in situ RT-PCR) PMID:12914675
- hts: (late extended germ band stage, transcript expression) PMID:7681599; (embryonic stage 16, transcript expression) PMID:7681599; 9 more
- ena (enabled): (embryonic stage 12, immunohistochemistry) PMID:7535279; (embryonic stage, immunohistochemistry) PMID:11756472; 2 more
- eg: (embryonic stage 11, RNA in situ) PMID:8625804; (embryonic stage 12, RNA in situ) PMID:8625804; 1 more
- Ras64B: (embryonic stage, RNA in situ) PMID:8404533
- alphaTub84D: (embryonic stage, protein expression) PMID:1426627
- ftz: (embryonic stage 11, immunohistochemistry) PMID:2892267; (embryonic stage 10, immunohistochemistry) PMID:2892267; 5 more
- rpr: (embryonic stage 14, RNA in situ) PMID:12711543
- Rx: (embryonic stage 13, RNA in situ) PMID:9482887; (dorsal closure stage, RNA in situ) PMID:9482887; 6 more
- fra: (embryonic stage, RNA in situ) PMID:8861904
- x16 (x16 splicing factor): (embryonic stage 16, transcript expression) PMID:10640718; (embryonic stage 15, transcript expression) PMID:10640718; 1 more
- Ptp99A: (embryonic stage 15, immunohistochemistry) PMID:1662390; (embryonic stage, RNA in situ) PMID:1657402; 4 more
- Pak: (embryonic stage 14, immunohistochemistry) PMID:8628256; (embryonic stage 17, immunohistochemistry) PMID:8628256; 8 more
- IA-2 (IA-2 protein tyrosine phosphatase): (embryonic stage 13, RNA in situ) PMID:11206415; (embryonic stage 15, RNA in situ) PMID:11206415; 2 more
- Rcc1: (embryonic stage 14, immunohistochemistry) PMID:15136144; (embryonic stage, protein expression) PMID:2022188; 4 more
- ph-d: (embryonic stage, immunohistochemistry) PMID:1353445; (embryonic stage, immunohistochemistry) PMID:28305949; 7 more
- spdo: (embryonic stage, RNA in situ) PMID:12919675
- nAChRbeta1: (embryonic stage 14, RNA in situ) PMID:2832736; (embryonic stage 11, RNA in situ) PMID:2832736; 3 more
- l(3)9D4: (embryonic stage 17, in situ reporter) PMID:28305845; (embryonic stage 12, in situ reporter) PMID:28305845; 5 more
- cype: (embryonic stage 16, RNA in situ) PMID:11514451; (embryonic stage 17, RNA in situ) PMID:11514451; 3 more
- Btk: (embryonic stage 15, RNA in situ) PMID:2129225; (embryonic stage 14, immunohistochemistry) PMID:2498164; 10 more
- Gcn2: (embryonic stage 16, northern) PMID:9139706; (embryonic stage 17, northern) PMID:9139706; 5 more
- Eps-15 (Epidermal growth factor receptor pathway substrate clone 15): (embryonic stage 10, RNA in situ) PMID:15798180; (embryonic stage 15, RNA in situ) PMID:15798180; 5 more
- ct: (embryonic stage 15, RNA in situ) PMID:1977661; (embryonic stage 12, RNA in situ) PMID:1977661; 14 more
- lilli: (embryonic stage, in situ reporter)
- Parp1: (embryonic stage 15, northern) PMID:9565614; (embryonic stage 14, northern) PMID:9565614
- prd: (embryonic stage 14, immunohistochemistry) PMID:7873402; (dorsal closure stage, immunohistochemistry) PMID:7873402; 5 more
- dome: (embryonic stage 14, RNA in situ) PMID:11696329
- nAChRalpha2: (embryonic stage, northern) PMID:1697262
- Dab: (embryonic stage, protein expression) PMID:7680635; (extended germ band stage, RNA in situ) PMID:7680635
- egh: (late extended germ band stage, RNA in situ) PMID:16979554; (embryonic stage 11, RNA in situ) PMID:16979554; 5 more
- pbl: (embryonic stage, in situ reporter) PMID:9409832
- Cdk5: (embryonic stage, northern) PMID:8930898
- insc: (embryonic stage 11, northern) PMID:9347916; (embryonic stage 12, northern) PMID:9347916; 24 more
- capt (capulet): (embryonic stage 15, RNA in situ) PMID:10847682; (embryonic stage 13, RNA in situ) PMID:10847682; 5 more
- spi: (embryonic stage, in situ reporter)
- arm: (embryonic stage, protein expression) PMID:2261639; (embryonic stage, protein expression) PMID:2225066
- Fmr1: (embryonic stage 15, RNA in situ) PMID:12460546; (embryonic stage 17, RNA in situ) PMID:12460546; 20 more
- fz4: (embryonic stage 14, RNA in situ) PMID:11335117; (embryonic stage 13, RNA in situ) PMID:11335117
- ap: (embryonic stage, RNA in situ) PMID:1349545; (embryonic stage, RNA in situ) PMID:1524829
- Tm1: (embryonic stage 15, RNA in situ) PMID:7958428; (embryonic stage 13, RNA in situ) PMID:7958428; 8 more
- Arp2: (embryonic stage 9, RNA in situ) PMID:8849894; (dorsal closure stage, RNA in situ) PMID:8849894; 10 more
- Iswi: (embryonic stage 13, northern) PMID:7908117; (embryonic stage 15, northern) PMID:7908117; 3 more
- wor: (embryonic stage 13, RNA in situ) PMID:15366015; (embryonic stage 14, RNA in situ) PMID:15366015; 2 more
- SerT: (embryonic stage 16, RNA in situ) PMID:8197200; (embryonic stage 15, RNA in situ) PMID:8197200; 1 more
- Wnt5: (embryonic stage 16, northern) PMID:1425336; (embryonic stage 15, northern) PMID:1425336; 1 more
- E(Pc): (embryonic stage, immunohistochemistry) PMID:9735366
- corn (cornetto): (embryonic stage 12, immunohistochemistry) PMID:11707517; (embryonic stage 13, immunohistochemistry) PMID:11707517
- dpa: (embryonic stage 10, RNA in situ) PMID:7489728; (embryonic stage 12, RNA in situ) PMID:7489728; 1 more
- ana: (embryonic stage 14, RNA in situ) PMID:7916657; (embryonic stage 16, RNA in situ) PMID:7916657; 6 more
- Evi5: (embryonic stage 17, RNA in situ) PMID:15304339; (embryonic stage 16, RNA in situ) PMID:15304339
- scrib: (embryonic stage 14, immunohistochemistry) PMID:11578873; (embryonic stage 13, immunohistochemistry) PMID:11578873; 3 more
- sc: (embryonic stage, protein expression) PMID:7600969
- fred: (embryonic stage 14, RNA in situ) PMID:12679104; (embryonic stage 16, RNA in situ) PMID:12679104; 5 more
- Dll: (embryonic stage, in situ reporter)
- comt: (embryonic stage, RNA in situ) PMID:8202553
- unc-13: (embryonic stage 12, RNA in situ) PMID:10526334; (dorsal closure stage, RNA in situ) PMID:10526334; 6 more
- Fas3: (embryonic stage 11, in situ reporter) PMID:2558051
- dve: (embryonic stage, in situ reporter)
- Rab2: (embryonic stage 14, northern) PMID:9197407; (embryonic stage 15, northern) PMID:9197407
- CG12773: (embryonic stage 12, RNA in situ) PMID:19828839; (embryonic stage 11, RNA in situ) PMID:19828839; 5 more
- Ptp10D: (embryonic stage, RNA in situ) PMID:1657402
- ben: (embryonic stage 16, RNA in situ) PMID:8394720; (embryonic stage 15, RNA in situ) PMID:8394720; 6 more
- 5-HT1A: (embryonic stage 17, RNA in situ) PMID:1310937; (embryonic stage 16, RNA in situ) PMID:1310937
- Fer3: (dorsal closure stage, RNA in situ) PMID:11472856; (embryonic stage 13, RNA in situ) PMID:11472856; 6 more
- miple1: (embryonic stage 14, RNA in situ) PMID:16220264; (embryonic stage 16, RNA in situ) PMID:16220264; 6 more
- cpo: (embryonic stage, protein expression) PMID:1427076; (embryonic stage 16, in situ reporter) PMID:1427076
- p120ctn: (embryonic stage, immunohistochemistry) PMID:12551951
